# protein import into nucleus

Organism: Saccharomyces cerevisiae S288C
Source: Gene Ontology annotations
Aspect: biological process
Evidence codes: IBA biological aspect of ancestor; IDA direct assay; IEA electronic annotation; IGI genetic interaction; IMP mutant phenotype; IPI physical interaction; ISA sequence alignment

The directed movement of a protein from the cytoplasm to the nucleus.

Genes annotated directly (53):
- KAP95 (karyopherin beta): involved in, IMP PMID:14648200; IEA; IBA
- NUP57 (FG-nucleoporin NUP57): involved in, IMP PMID:9725905; IEA
- KAP122 (Kap122p): involved in, IDA PMID:10525531; IMP PMID:10525531; IBA
- NUP133 (Nup133p): involved in, IMP (part of cellular response to heat; has input GSP1) PMID:12730220; IBA
- GSP1 (Ran GTPase GSP1): involved in, IMP PMID:7816822; IBA
- RNA1 (GTPase-activating protein RNA1): involved in, IDA PMID:7657689
- POM34 (Pom34p): involved in, IGI with NUP188 PMID:16361228; IBA
- SYO1 (Syo1p): involved in, IGI with RPL5 PMID:23118189; IBA
- KAP123 (karyopherin KAP123): involved in, IMP PMID:11352936; IDA (has input RPL25) PMID:9321403; IEA; IBA
- NMD5 (Nmd5p): involved in, IMP PMID:9755161; IBA
- RTG2 (Rtg2p): involved in, IMP (has input RTG3; has input RTG1) PMID:11076970
- CMD1 (calmodulin): involved in, IMP (has input NHP6A) PMID:17878171
- NUP53 (FG-nucleoporin NUP53): involved in, IGI with PSE1 PMID:9864357
- TPK1 (cAMP-dependent protein kinase catalytic subunit TPK1): involved in, IMP (has input LIF1; has input NEJ1) PMID:34244791
- IWR1 (Iwr1p): involved in, IMP (has input RNA polymerase II, core complex) PMID:21504834; IMP (has input RPC37) PMID:23267056; IMP (has input RPO21) PMID:23267056; IMP (has input RPO31) PMID:23267056; 3 more
- SSA1 (Hsp70 family ATPase SSA1): involved in, IDA PMID:10347213; IGI with NUP188 PMID:10347213
- NUP145 (nucleocytoplasmic transporter NUP145): involved in, IGI with NUP100 PMID:20647373; IBA; IEA
- DIF1 (Dif1p): involved in, IMP (has input RNR4; has input RNR2) PMID:18838542
- NUP116 (FG-nucleoporin NUP116): involved in, IMP PMID:8557738; IBA; IEA
- NTF2 (Ran GTPase-binding protein NTF2): involved in, IMP (has input GSP1) PMID:11024003; IMP PMID:8702493; IBA; IEA
- SRM1 (Ran guanyl-nucleotide exchange factor): involved in, IMP (has input GSP1) PMID:11024003
- POM152 (Pom152p): involved in, IDA PMID:7559775; IBA
- NUP84 (Nup84p): involved in, IMP PMID:12730220; IBA
- NUP82 (linker nucleoporin NUP82): involved in, IMP PMID:15294903; IBA
- GPN3 (putative signal sequence-binding GTPase GPN3): involved in, IMP (has input RPO21) PMID:23267056; IMP (has input RPC53) PMID:23267056
- GSP2 (Ran GTPase GSP2): involved in, IBA; ISA PMID:8455603
- SRP1 (karyopherin alpha): involved in, IMP PMID:14648200; IEA
- MLP2 (Mlp2p): involved in, IGI with MLP1 PMID:10085285
- NIC96 (linker nucleoporin NIC96): involved in, IMP PMID:12730220; IMP PMID:7828598; IBA
- MTR10 (mRNA transport regulator MTR10): involved in, IDA (has input NPL3) PMID:9412460; IMP PMID:9412460; IDA (has input NPL3) PMID:9545233; IMP PMID:9545233; 2 more
- NUP120 (Nup120p): involved in, IMP PMID:12730220; IBA
- NUP1 (FG-nucleoporin NUP1): involved in, IMP PMID:7929578; IBA
- MLP1 (Mlp1p): involved in, IGI with MLP2 PMID:10085285; IEA
- AHA1 (Aha1p): acts upstream of or within, IMP (part of DNA damage response; has input HSP82) PMID:36260391
- KAP120 (karyopherin KAP120): involved in, IMP PMID:16581791; IPI with RPF1 PMID:16581791; IDA (has input SWI6) PMID:20219973; IMP (has input SWI6) PMID:20219973; 1 more
- RTP1 (Rtp1p): involved in, IMP PMID:23438601; IMP (has input RPO21) PMID:23438601; IMP (has input RPB2) PMID:23438601
- RTT105 (Rtt105p): involved in, IMP (has input SGD:S000217803) PMID:30065069
- KAP114 (karyopherin KAP114): involved in, IMP PMID:10385521; IDA (has input SUA7) PMID:15888545; IMP (has input SUA7) PMID:15888545; IBA
- NSP1 (FG-nucleoporin NSP1): involved in, IMP PMID:12730220; IMP PMID:2112428; IBA
- WTM1 (transcriptional modulator): involved in, IMP (has input ribonucleoside-diphosphate reductase complex) PMID:16432237; IPI with KAP122 (has input ribonucleoside-diphosphate reductase complex) PMID:16432237
- NPA3 (GTPase NPA3): involved in, IMP (has input RPB3) PMID:21844196; IMP (has input RPO21) PMID:21844196
- YRB1 (Ran GTPase-binding protein YRB1): involved in, IMP PMID:7489726
- NUP100 (FG-nucleoporin NUP100): involved in, IGI with NUP145 PMID:20647373; IBA; IEA
- NUP85 (Nup85p): involved in, IMP PMID:12730220; IBA
- PBS2 (mitogen-activated protein kinase kinase PBS2): involved in, IMP (part of p38MAPK cascade; has input HOG1) PMID:15707964
- NUP49 (FG-nucleoporin NUP49): involved in, IMP PMID:7813444; IBA; IEA
- KAP104 (Kap104p): involved in, IDA (has input TFG2) PMID:19366694; IMP (has input TFG2) PMID:19366694; IDA (has input NAB2) PMID:8849456; IDA (has input HRP1) PMID:8849456; 4 more
- PSE1 (importin PSE1): involved in, IMP PMID:16651379; IEA; IBA
- SXM1 (Sxm1p): involved in, IDA (has input LHP1) PMID:9412461; IBA
- ACC1 (acetyl-CoA carboxylase ACC1): involved in, IMP PMID:12730220
- NUP188 (Nup188p): involved in, IGI with POM34 PMID:16361228; IBA
- MOG1 (Ran GTPase-binding protein MOG1): involved in, IMP (has input GSP1) PMID:11024003; IMP PMID:9860978
- GPN2 (GTPase GPN2): involved in, IMP (has input RPO21) PMID:23267056; IMP (has input RPC53) PMID:23267056

Genes annotated directly: involved in, IBA (4):
SEC13, NUP157, NUP170, OPI10

Further genes annotated to more specific terms (8):
ACL1, ASM4, BCL1, NAP1, NUP159, NUP2, NUP42, NUP60

Identifier: GO:0006606
Synonyms: establishment of protein localization to nucleus; protein import into cell nucleus; protein nucleus import; protein transport from cytoplasm to nucleus
Parent terms: is a intracellular protein transport; is a protein localization to nucleus; is a import into nucleus; is a establishment of protein localization to organelle
Child terms with annotated genes: NLS-bearing protein import into nucleus (16); ribosomal protein import into nucleus (2)
